B-cell-activating factor receptor (TNFRSF13C)
Therapeutic Target Database, clinical trial target

Gene: TNFRSF13C
Synonyms: Tumor necrosis factor receptor superfamily member 13C; CD268; BR3; BLyS receptor 3; BAFFR; BAFF-R; BAFF receptor; B cell-activating factor receptor
Class: Cytokine receptor
Function: Promotes the survival of mature B-cells and the B-cell response. B-cell receptor specific for TNFSF13B/TALL1/BAFF/BLyS.

Drugs by highest clinical status
Phase 2: VAY736
